Organism: Homo sapiens
Source: Enrichr library Rummagene signatures
Set type: gene sets mined from supplementary tables of open-access papers
Resource: https://rummagene.com/

Labelled up (29):
APEX1, ASCL2, AXIN2, DHX33, DIMT1, EPDR1, EPHB3, FUT4, GEMIN4, GEMIN6, ID3, IL20RA, KCNE3, LGR5, MRPL12, MRPL15, MTFP1, MYB, PATZ1, PIGW, POLR3C, PRMT5, RHOBTB3, RRP15, SLC5A1,
STAMBPL1, TBX3, TFB2M, ZNRF3

Set: PMC4388387-pone.0122333.s005.xlsx-270 WTG up-Van Der Flier Et Al 2007 1
Study: PMC4388387
